# oxidoreductase activity, acting on CH or CH2 groups, oxygen as acceptor

Organism: Rattus norvegicus
Source: Gene Ontology annotations
Aspect: molecular function
Evidence codes: IDA direct assay; ISO sequence orthology; ISS sequence or structural similarity

Catalysis of an oxidation-reduction (redox) reaction in which a CH2 group acts as a hydrogen or electron donor and reduces an oxygen molecule.

Genes annotated directly (3):
- Aox3 (aldehyde oxidase 3): enables, ISS (has input benzaldehyde; has input phthalazine); ISS (has input phthalazine)
- Aox2 (aldehyde oxidase 2): enables, ISS (has input phthalazine)
- Aox1 (aldehyde oxidase 1): enables, IDA (has input famciclovir) PMID:9224775; ISS (has input quinazoline); ISS (has input phenanthridine); ISS; 1 more

Further genes annotated to more specific terms (1):
- Xdh (xanthine dehydrogenase)

Identifier: GO:0016727
Parent terms: is a oxidoreductase activity, acting on CH or CH2 groups
Child terms with annotated genes: xanthine oxidase activity (1); hypoxanthine oxidase activity (1)
